Disease: Neurogenic Inflammation
Species: Homo sapiens
Database: Rat Genome Database disease ontology annotations
Description: Inflammation caused by an injurious stimulus of peripheral neurons and resulting in release of neuropeptides which affect vascular permeability and help initiate proinflammatory and immune reactions at the site of injury.
Identifier: DOID:9001579
Synonyms: Neurogenic Inflammations
Parent terms: is a Neurologic Manifestations; is a Inflammation
Evidence codes: EXP inferred from experiment; ISO sequence orthology

Genes annotated directly (15):
- POMC (proopiomelanocortin): EXP from CTD PMID:19333140
- TNF (tumor necrosis factor): EXP from CTD PMID:21570423
- CIRBP (cold inducible RNA binding protein): EXP from CTD PMID:24223948
- MCAM (melanoma cell adhesion molecule): EXP from CTD PMID:23595028
- IL2 (interleukin 2): ISO PMID:16887276
- CALCA (calcitonin related polypeptide alpha): EXP from CTD PMID:17961222
- TACR1 (tachykinin receptor 1): EXP from CTD PMID:17257769; ISO PMID:18326823
- NGF (nerve growth factor): EXP from CTD PMID:21570423
- PNOC (prepronociceptin): EXP from CTD PMID:11973003
- TAC1 (tachykinin precursor 1): EXP from CTD PMID:17257769; ISO PMID:18326823
- AMN (amnion associated transmembrane protein): EXP from CTD PMID:16938409
- TRPA1 (transient receptor potential cation channel subfamily A member 1): treatment, ISO PMID:20720158
- RXRA (retinoid X receptor alpha): ISO PMID:16782282
- PTGS2 (prostaglandin-endoperoxide synthase 2): EXP from CTD PMID:17539917
- APP (amyloid beta precursor protein): EXP from CTD PMID:20816828
